Gene list: MP_ECTOPIC_THYMUS
Species: Mus musculus
Database: MSigDB 2026.2.Mm, Mammalian Phenotype Ontology
Description: ectopic location of the thymus primordium, which normally resides in the superior mediastinum and lower part of the neck
Exact source: MP:0003007

Members (8):
- Vegfa (vascular endothelial growth factor A)
- Pax9 (paired box 9)
- Ednra (endothelin receptor type A)
- Ripply3 (ripply transcriptional repressor 3)
- Chd7 (chromodomain helicase DNA binding protein 7)
- Pax3 (paired box 3)
- Pbx1 (pre B cell leukemia homeobox 1)
- Wbp11 (WW domain binding protein 11)
